Organism: Homo sapiens
Source: DisGeNET, all sources
Class: Disease or Syndrome

Score 0.3 or more (4):
- PPARG (peroxisome proliferator activated receptor gamma)
- CAV1 (caveolin 1)
- FOS (Fos proto-oncogene, AP-1 transcription factor subunit)
- CAVIN1 (caveolae associated protein 1)

Score below 0.1, mostly text-mined (7):
INSR, ADRB3, APRT, HNF4A, MFAP1, PDE3B, SOST

Disease: Lipoatrophic Diabetes Mellitus
UMLS: C0011859
